PMC7426400-Data Sheet 1.docx-17-ATF3 ATF3
Homo sapiens, Enrichr library Rummagene transcription factors

Study: PMC7426400
Set type: gene sets mined from supplementary tables of open-access papers
Resource: https://rummagene.com/

Genes (10):
SIN3A NRF1 KAT2B TCF12 FOSL2 ZEB1 HDAC1 ELF1 CREB1 SRF
